needle
Homo sapiens, Harmonizome dataset TISSUES Text-mining Tissue Protein Expression Evidence Scores

A needle-shaped leaf (as of a conifer). (BRENDA Tissue and Enzyme Source Ontology, BTO_0000917)

Set type: tissue
Association: protein-tissue associations from automated text-mining of biomedical literature
Measurement: association by text-mining

Genes (442):
KLK3, AMACR, PPP3R1, SP6, INS, NDUFB8, ERBB2, VIM, PGR, ALB, F2, MGAM, AFP, ACRV1, SP9, ESR1, SMUG1, EGFR, TMPRSS2, IVD, ALPG, ALPL, ALPP, TG, NOTCH1,
SRMS, LRP5, ACP3, PLAT, MAP9, GPC3, CST7, CD34, KRT7, KRT5, IRF6, CD4, TP53, ALK, CD68, TRIM37, CHGA, FNTA, TSPO, PDPN, KRAS, ZNF135, PTH, CS, KRT20,
FLNA, DMBX1, EML4, STK10, ENO2, CALCA, NRAS, PSMB4, AR, F8, CRP, GOT1, CD79A, GLB1, HBA2, GOT2, NLRC4, PKM, F3, CD6, PGRMC1, LYZ, POMC, TXLNG, HRAS,
PFKM, CD82, GSTP1, PCNA, IDH1, HBA1, MED20, SYP, TMEM204, FOS, SCHIP1, CYP4F22, PPARGC1B, IDH2, HBE1, DNAH8, AGXT, LARS1, ETV1, TMSB15A, NCAM1, FOLH1, PRRC2A, PER1, PDPR,
CA10, MB, BCKDHA, KRT19, SOD2, CAMP, SARNP, CBS, FGF2, TCERG1, SSR1, IL2, LAX1, ACAN, OR3A2, FN1, KRT34, SELENOM, FUS, CAPN1, TMEM154, PSAT1, LIPT1, AGPS, ANKRD11,
AMD1, OR10J5, PYM1, CADM1, CLCN1, SLC49A4, PRB3, TNF, LGALS3, HTRA1, ADGRV1, OPRK1, MEOX2, ANO1, LSR, CDH1, IL1B, APOLD1, STING1, SEMA5A, TRIM29, GP5, PYGB, PYGL, LIF,
IGF1, MARK4, PYGM, CHRM5, GNRH1, DNTT, SSR2, SERPINC1, SST, INA, FBL, AMN1, MDH2, CFAP74, MDH1, IFNL3, SNRPD1, SPX, CR2, CAT, ACE, FOXH1, VPS72, ITGA2, SHC4,
GFER, SEPTIN2, PTX4, MBD1, RBBP9, CASP3, HK1, PRAMEF20, TCHH, MLX, DCN, NAIP, GSR, PIN4, BBX, NTS, KRT8, EZH2, TARBP2, BCR, ABHD16A, WDFY2, ERG, CD38, PIK3C2A,
ARL2BP, DPT, TMX1, NKX2-1, CALB2, SPINK1, KCNK6, MCOLN1, FBLL1, IFNB1, PDCD7, CCDC27, VIPAS39, FTH1, CREB3L4, PHB2, SSR3, VWF, SH2D4A, SCN10A, CDH16, SPP1, ACTB, TERF1, DCLK2,
ESCO2, CDX2, LEP, GFAP, PEX10, F9, IRAK1BP1, USF2, TF, AURKAIP1, AMELY, ACTG1, SDCBP, CPN1, MMD, GCG, AASS, IL6, GGT1, GML, MKI67, PPBP, GUSB, SLC10A2, UMPS,
FTL, TGFB1, PER2, ADA, NARF, PAOX, CA9, ASPSCR1, DCXR, EPO, G6PC1, ABCB4, IARS1, MSMB, PTEN, TH, HAS1, POLR1C, TRAPPC9, SLC16A8, FABP9, TXNL4B, IFNA1, PDSS1, CDC37L1,
MAP4K5, NASP, VEGFA, DECR1, EWSR1, MAPDA, MORF4, GJA1, G6PD, ARPP21, ATP1A1-AS1, TP53INP1, ESR2, TANC1, HHAT, OTC, GAPDH, PNMA2, LCK, TYMS, PEG10, FES, UST, SLITRK1, DMD,
TFF3, IL1A, AMELX, PDZD4, CYP2A6, DAXX, CD99, MMP2, USP18, LSS, PPM1K, ZNF484, RIMS3, CSF2, PTPRC, HMBS, JUN, TEAD2, COX15, NPS, CTXN3, FRMD6, MPIG6B, SH3BP5, IL10,
CA3, BMP2, LTF, IBSP, GIN1, EXTL3, OR4F29, MIRLET7A3, LPL, TP63, NDUFAB1, CLNK, SP3, OR51E1, MIB1, TOE1, KRT14, LSM4, PSMD13, CRTAC1, KCTD5, NDUFS7, IGLV3-9, REXO1L1P, OGDH,
TRH, HES2, TTN, CPOX, CD24, ETV4, ATAD3A, GLUL, DYNLT4, RDH11, FYRD1, PSG2, WT1, MYCN, LIPF, MMP9, BSCL2, MID2, PIP, ERCC1, PPY, AKAP13, PCSK7, REN, OR5AC2,
SNRPA, SERPINH1, NBL1, TAC1, CA6, HUNK, AMOTL2, WDR20, CAPNS1, HSPA4, COX11, ICAM1, POU2F3, EPCAM, RUNX1T1, ACKR1, FSCN1, QTRT1, DPYD, CA5B, CTSB, TSPAN10, GREM2, WRNIP1, TIMP1,
BGLAP, OIT3, LIPC, RPS27, GAST, EDN1, VGLL3, AP1M2, GLG1, CYS1, TSSK6, COL3A1, TPP1, PAAF1, ARHGEF16, TBX18, NBPF1, HIF3A, TGM4, FUT2, OSBPL8, RIMS2, MPO, ERAS, PCSK9,
AP2M1, ANXA2, PAH, FBXO32, SERPINA2, MUSK, ACHE, GNB1, DLL1, AKT1, AKR1C4, KMT2A, FMN1, CD86, HFM1, ETV5, SMOX
